# autosomal recessive hyaline body myopathy

Organism: Rattus norvegicus
Source: Rat Genome Database disease ontology annotations
Evidence codes: ISO sequence orthology

A hyaline body myopathy that has material basis in compound heterozygous or homozygous mutation in MYH7 on 14q11.2.

Genes annotated directly (1):
- Myh7 (myosin heavy chain 7): ISO from CTD; ISO from OMIM; ISO from ClinVar PMID:10563488

Identifier: DOID:0111268
Synonyms: autosomal recessive myosin storage congenital myopathy 7B; autosomal recessive myosin storage myopathy; CMYO7B; CMYP7B; congenital myopathy 7B; MSMB
Parent terms: is a autosomal recessive disease; is a hyaline body myopathy
